GO term: adrenal cortex formation
Species: Rattus norvegicus
Database: Gene Ontology annotations
Description: The process that gives rise to the adrenal cortex. This process pertains to the initial formation of a structure from unspecified parts. The adrenogonadal primordium from which the adrenal cortex is formed derives from a condensation of coelomic epithelial cells (the urogenital ridge; the same structure from which gonads and kidney also originate).
Identifier: GO:0035802
Synonyms: adrenal gland cortex formation
Parent terms: is a anatomical structure formation involved in morphogenesis; part of adrenal cortex development
Aspect: biological process
Evidence codes: ISO sequence orthology; ISS sequence or structural similarity

Genes annotated directly (2):
- Cited2 (Cbp/p300 interacting transactivator with ED-rich tail 2): involved in, ISO
- Wt1 (WT1 transcription factor): involved in, ISS; ISO
